Organism: Homo sapiens
Source: Enrichr library Rummagene kinases
Set type: gene sets mined from supplementary tables of open-access papers
Resource: https://rummagene.com/

Genes (24):
XPC DAZ4 FGD5 NUP210 PLCL2 BTD HACL1 RAF1 LSM3 TBC1D5 RFTN1 GALNT15 DAZ1 SLC6A6 MRPS25 CAPN7 DAZ3 SH3BP5 CHCHD4 ANKRD28 DAZL HDAC11 WNT7A DAZ2

Gene set: PMC2742312-1479-7364-3-3-221-S3.PDF-72-RAF1 RAF1
Study: PMC2742312
